Organism: Mus musculus
Source: Gene Ontology annotations
Aspect: molecular function
Evidence codes: IDA direct assay; IEA electronic annotation; ISO sequence orthology; ISS sequence or structural similarity

Genes annotated directly (2):
- Slc43a1 (solute carrier family 43, member 1): enables, IDA PMID:17322374; IEA; ISO
- Slc43a2 (solute carrier family 43, member 2): enables, ISS; IEA; ISO

GO term: L-isoleucine transmembrane transporter activity
Enables the transfer of L-isoleucine from one side of a membrane to the other. L-isoleucine is (2R*,3R*)-2-amino-3-methylpentanoic acid.
Identifier: GO:0015188
Parent terms: is a neutral L-amino acid transmembrane transporter activity; is a L-amino acid transmembrane transporter activity; is a branched-chain amino acid transmembrane transporter activity
